TMEM185B (Homo sapiens): relations recorded in curated interaction databases

TMEM185B interacts with RHOA (BioGRID) [PMID 31871319]; RHOC (BioGRID) [PMID 31871319]; TMEM185A (IntAct/BioGRID) [PMID 26186194, 28514442, 33961781].